# MP_ABNORMAL_MEMORY_B_CELL_NUMBER

Organism: Mus musculus
Source: MSigDB 2026.2.Mm, Mammalian Phenotype Ontology

anomaly in the number of distinctly differentiated long-lived B cells that are readily activated upon reencounter of an antigenic determinant; memory B cells differentiate from antigen-activated B cells which have been selected for expression of higher affinity immunoglobulin

Members (9):
- Ikbkb (inhibitor of kappaB kinase beta)
- Ighg2c (immunoglobulin heavy constant gamma 2C)
- Cd22 (CD22 antigen)
- Ighg1 (immunoglobulin heavy constant gamma 1 (G1m marker))
- Tlr4 (toll-like receptor 4)
- Icos (inducible T cell co-stimulator)
- Rel (Rel proto-oncogene, NFKB subunit)
- Jak3 (Janus kinase 3)
- Ptprc (protein tyrosine phosphatase receptor type C)

Exact source: MP:0008093
